GO term: lipoxin A4 metabolic process
Species: Bos taurus
Database: Gene Ontology annotations
Description: The chemical reactions and pathways involving lipoxin A4. Lipoxin A4 is a C20 hydroxy fatty acid having (5S)-, (6R)- and (15S)-hydroxy groups as well as (7E)- (9E)-, (11Z)- and (13E)-double bonds.
Identifier: GO:2001302
Synonyms: lipoxin A4 metabolism; LXA4 metabolic process; LXA4 metabolism
Parent terms: is a long-chain fatty acid metabolic process; is a unsaturated fatty acid metabolic process; is a fatty acid derivative metabolic process
Child terms with annotated genes: lipoxin A4 biosynthetic process (2)
Aspect: biological process
Evidence codes: ISS sequence or structural similarity

Genes annotated directly (1):
- PTGR1 (prostaglandin reductase 1): involved in, ISS

Further genes annotated to more specific terms (2):
ALOX15B ALOX15
